Norovirus Hu/GII.4/20199/2009/VNM protein p48 (gene: POL)
Homo sapiens, Enrichr library Virus-Host PPI P-HIPSTer 2020

Set type: human proteins that interact, or are predicted to interact, with a virus or viral protein
Resource: http://phipster.org/

Genes (34):
- TP53 (tumor protein p53)
- SRC (SRC proto-oncogene, non-receptor tyrosine kinase)
- NPM1 (nucleophosmin 1)
- PFAS (phosphoribosylformylglycinamidine synthase)
- VCAM1 (vascular cell adhesion molecule 1)
- ARHGEF4 (Rho guanine nucleotide exchange factor 4)
- EZR (ezrin)
- MSN (moesin)
- PDE4D (phosphodiesterase 4D)
- STAT3 (signal transducer and activator of transcription 3)
- EVL (Enah/Vasp-like)
- SUMO2 (small ubiquitin like modifier 2)
- BRCA1 (BRCA1 DNA repair associated)
- VARS1 (valyl-tRNA synthetase 1)
- SNRPE (small nuclear ribonucleoprotein polypeptide E)
- CD8A (CD8 subunit alpha)
- EP300 (EP300 lysine acetyltransferase)
- WASF1 (WASP family member 1)
- SRPK2 (SRSF protein kinase 2)
- DAAM1 (dishevelled associated activator of morphogenesis 1)
- CTNNB1 (catenin beta 1)
- RAPH1 (Ras association (RalGDS/AF-6) and pleckstrin homology domains 1)
- FASLG (Fas ligand)
- FMNL1 (formin like 1)
- BAG3 (BAG cochaperone 3)
- ENAH (ENAH actin regulator)
- DIAPH1 (diaphanous related formin 1)
- FBXO11 (F-box protein 11)
- GRB2 (growth factor receptor bound protein 2)
- MEX3C (mex-3 RNA binding family member C)
- STAT1 (signal transducer and activator of transcription 1)
- ARHGEF11 (Rho guanine nucleotide exchange factor 11)
- ARRB2 (arrestin beta 2)
- FN1 (fibronectin 1)
